# Encephalomyopathy

Organism: Homo sapiens
Source: Enrichr library Rare Diseases GeneRIF ARCHS4 Predictions
Set type: genes associated with a disease
Resource: https://www.ncbi.nlm.nih.gov/gene/about-generif

Genes (200):
RPL3L NDUFAB1 UBE2L3 GAMT CSRP3 MYBPC2 TMEM38A ANKRD23 LRRC2 COQ8A ATP5F1C PSMB6 NDUFB9 MRPL40 MRPS34 ATP5F1B SLIRP PHB1 LRRC14B ACTA1 SGCG GOT1 TUFM STRA13 UQCRFS1
TOMM22 FITM1 RAN HSD17B10 DUSP13B MYOZ2 TIMM13 ASB2 TRDN MRPL51 MRPL11 SSBP1 LSM3 ADPRHL1 NAA10 COX5B CCT5 VDAC2 UQCRC1 SLC25A11 NME1 GRPEL1 PEBP4 MYOZ1 NHP2
PSMB1 ADSL PRDX3 GOT2 KLHL38 ATP5PF LRRC39 SNRPC MRPL21 PSMA5 MRPS7 PSMA7 AIMP2 TNNC1 NME2 ANKRD2 MRPL41 UQCRH PGAM2 MRPS24 PSMB2 TXLNB ATP5MC1 FHL3 ADSS1
SH3BGR SMPX TRIM54 MRPL28 NDUFV1 HJV SRL HAX1 SDHB MYOM2 XIRP1 NOP16 TIMM23 TXN SYNPO2L CYCS SMCO1 STYXL2 HSPB7 COX6A2 PSMA2 MRPL14 LDB3 NTMT1 PERM1
CHCHD2 AURKAIP1 MYPN PRDX1 NDUFB10 CHCHD4 MDH1 APOBEC2 MRPL34 CYC1 COX8A NDUFA8 SLN COX4I1 UQCR10 COX14 MRPL12 TMEM52 MCRIP2 MRPL20 CACNA1S C10orf71 ECHS1 HRC STOML2
TOMM6 TCAP AMPD1 TNNT1 LMOD2 PYGM TIMM10 PSMB5 EIF3I DHRS7C MRPS18A COA4 MYL3 ASB10 PSMD8 SNRNP25 CKM ADRM1 PSMB3 HHATL EIF3K FABP3 SDHD FBXO40 ACAT1
MRPL36 ATP2A1 PPP1R3A MYH7 NDUFA9 WI2-1896O14.1 COX6A1 MYLK2 NMRK2 MRPL27 COX5A UQCR11 PACSIN3 SMYD1 MRPS16 C1QBP SNRPD3 ATP5PB ATP5PO PARK7 UQCRQ MYOM3 PLPP7 SLC25A4 MRPL37
NDUFV2 ETFA MRPS15 SLC25A5 ATP5MF SGCA MRPL15 TOMM5 PSMA3 NDUFB6 CKMT2 PSMB7 XIRP2 PDHA1 ENO3 ATP6V1F NDUFS6 MDH2 MYOM1 NDUFS8 TMOD4 CMYA5 MRPL24 CASQ1 MYOT
